GO term: mitochondrial ncRNA surveillance
Species: Danio rerio
Database: Gene Ontology annotations
Description: The set of processes involved in identifying and degrading defective or aberrant non-coding RNA transcripts (ncRNAs) within the mitochondrion.
Identifier: GO:0035945
Synonyms: mitochondrial aberrant ncRNA catabolic process; mitochondrial ncRNA quality control; mitochondrial non-coding RNA surveillance
Parent terms: is a mitochondrial RNA surveillance
Aspect: biological process
Evidence codes: ISS sequence or structural similarity

Genes annotated directly (1):
- supv3l1 (SUV3-like helicase): involved in, ISS
